Lymph node neoplasm
Homo sapiens, Enrichr library Rare Diseases AutoRIF Gene Lists

Set type: genes associated with a disease
Resource: https://amp.pharm.mssm.edu/geneshot/

Genes (100):
AFP, ALK, ANG, APC, ARC, BAD, BAX, BCL2, BCL6, BCR, BRAF, BRCA1, BRCA2, CASP3, CCK, CCND1, CCR7, CD163, CD19, CD1A, CD274, CD34, CD4, CD40, CD44,
CD5, CD68, CDH1, CDKN1A, CDKN2A, CDX2, CEACAM5, COIL, CRP, CTNNB1, CXCL12, CXCR4, CYP19A1, EGFR, EPCAM, ERAS, ERBB2, ERG, ESD, EZH2, FOLH1, FOXP3, GAN, GPI, HIF1A,
HP, IGF1R, KIT, KRAS, KY, MACC1, MARCO, MCC, MKI67, MLH1, MMP1, MMP2, MMP9, MTOR, MVD, MYC, NODAL, NOTCH1, NRAS, PCNA, PDCD1, PDPN, PGR, PIK3CA, PLN,
POLE, POR, PTEN, PTGS2, PTS, REN, RET, RHO, RHOA, SLN, SNAI1, SOX10, SOX2, SRC, STAT3, TCF3, TERT, TG, TGFB1, TNF, TP53, VEGFA, VEGFC, VIP, ZEB1
